Organism: Canis lupus familiaris
Source: Gene Ontology annotations
Aspect: cellular component
Evidence codes: IEA electronic annotation

Genes annotated directly: part of, IEA (8):
ATP10B, ATP8B4, ATP8B1, ATP10A, CDC50B, ATP11B, ATP11A, ATP10D

GO term: phospholipid-translocating ATPase complex
A protein complex that functions as a phospholipid-translocating P-Type ATPase.
Identifier: GO:1990531
Synonyms: aminophospholipid translocase complex; APLT complex; P4-ATPase complex; phospholipid flippase complex
Parent terms: is a transporter complex
